Transcription factor: HOXD10 (homeobox D10)
Species: Homo sapiens
Database: ChEA3 tissue library, urinary
Content: genes co-expressed with the factor in samples of this tissue

Co-expressed genes (300):
HOXD9, HOXC6, HOXC4, HOXD11, HOXC5, HOXA5, B4GALNT4, CNTFR, GPR173, AC009336.19, FBN3, UNCX, NR2F1, PAX2, HOXD4, ARHGAP33, PIANP, SSBP3, PLPPR3, REC8, EYA1, HOXB5, PLEKHG2, C20orf96, CDH24,
PABPN1, ROR2, ATAT1, COL9A1, ST8SIA2, MAGED4B, GABBR1, SMARCD3, PTOV1, SOBP, MMP23B, COL9A2, MEX3A, RTL5, ECEL1, UNK, FGF17, PLEKHG4B, EVL, BRSK1, LUC7L3, SAMD11, HOXC10, TTC28, AUTS2,
SIX5, DLG4, ATXN7L2, SIX2, KCNN1, AKAP8L, GNB3, ZSCAN1, SHISA8, UNC5C, COL13A1, MDK, AGER, RRP7BP, MEIS1, CHRNA7, GDNF, SMO, SLIT1, SHC2, NPAS4, PCDHGC3, NNAT, SCX, COL2A1,
HOXA3, ITGA8, MIB2, BMPER, COL26A1, ANO8, CDH20, TCF7L1, PRRT2, CACHD1, MATCAP1, PCBP4, TSPOAP1, SHD, IL11RA, EFS, PLA2G4B, SYNGAP1, TRPM5, HOXA2, C1QTNF4, LRRC4B, HOXC8, NR2F2, TRIM45,
TSC2, RP11-1212A22.4, ADGRL1, MEOX1, SCNN1D, TEAD2, HOXC9, BGLAP, BAHCC1, UBALD1, KDM2B, IP6K2, DENND5B, PTMS, ELAVL4, ADAMTS10, HOXB6, ZNF423, BCL7A, LUC7L, H2BW2, DTX3, CRTC1, GIGYF1, NOVA1,
EBF4, PCED1A, NCAM1, FGD1, DMPK, DMRT3, CCDC154, NFATC4, ATN1, CCDC74B, TGIF2, RP11-57G22.1, SRF, LMX1B, HOXA4, STOX2, RP11-213G2.5, LYPD1, PKDCC, MEIS2, USP42, KCNAB3, KLHL14, ADGRG2, WASF3,
NPIPA1, WT1, SPSB4, HEXD, FOXC2, CCNL2, FAM193B, ACIN1, MFAP2, KMT5C, BOC, MSI1, TMEM100, AL513523.1, AL513523.2, ZNF362, NLGN2, CROCC, TBKBP1, JUND, RP13-395E19.4, SSBP4, IZUMO4, COL11A2, PRSS50,
RP11-129O7.2, DISP3, SEMA6C, SLC22A17, CTD-2521M24.13, TTC24, TNFRSF25, RP11-524C21.1, CLASRP, KCNH2, PCDH15, PNISR, GTF2IRD1, MRPS21P7, ARGLU1, CITED1, BRICD5, PI4KAP2, EFNB3, SEPTIN6, RP11-697E2.9, RP11-231C14.4, TRABD2B, TMEM178A, NUP58P1,
CDK10, WASH2P, NEO1, IKZF4, MPP3, EGFL8, AC138969.4, NPIPA7, UPF3A, DPP6, PRR36, MXD3, MEF2B, DPYSL4, FAM171A2, SOX12, RHPN1, DBN1, OR51A3P, C2CD4C, ZNF516, UNC5B, RP11-261B23.2, APBB3, FBLN7,
CYTH2, RP11-261B23.1, FTH1P6, H1-10, ADM5, PACS2, CASP9, B4GALNT3, PLCG1, ENPP7P11, NPIPP1, FAM156B, DPP10, EHMT2, DNM1, SRRT, RBBP6, NAB2, CEP164, ADAMTS13, AMPH, GOLGA2P7, RSPO1, OR51A7, CENPT,
CACNB3, TRIL, SPTB, LPAR2, OR52R1, GGA1, NAALAD2, PDCD7, CACNB1, FO538757.1, CEACAM19, ULK1, RBM25, MAP2K7, ZNF618, CH17-5A7.1, ZBTB46, RCOR2, PI4KAP1, CPXM1, CDH15, YPEL1, TJAP1, WASH3P, ZNF300,
LRRIQ1, RPS15AP6, ABCD4, DXO, YJEFN3, ZSCAN18, MARCKSL1, SPPL2B, ATG4B, ST6GALNAC4P1, PPP2R3B, ZNF385C, HOXB3, CHRNA1, RP13-395E19.2, HOXA10, ROBO2, IQCN, CTC-563A5.4, ERF, CLIP3, RP11-631M6.2, CES5AP1, FUS, WASHC1
